Organism: Homo sapiens
Source: Harmonizome dataset TISSUES Text-mining Tissue Protein Expression Evidence Scores
Set type: tissue
Association: protein-tissue associations from automated text-mining of biomedical literature
Measurement: association by text-mining

Genes (129):
- KNG1 (kininogen 1)
- EDN1 (endothelin 1)
- KDR (kinase insert domain receptor)
- NOS3 (nitric oxide synthase 3)
- CD46 (CD46 molecule)
- GGTA1P
- FLT1 (fms related receptor tyrosine kinase 1)
- SELE (selectin E)
- CD59 (CD59 molecule (CD59 blood group))
- LYVE1 (lymphatic vessel endothelial hyaluronan receptor 1)
- TERF2IP (TERF2 interacting protein)
- RHOBTB1 (Rho related BTB domain containing 1)
- LGALS7 (galectin 7)
- CD55 (CD55 molecule (Cromer blood group))
- GUCY2C (guanylate cyclase 2C)
- NPR1 (natriuretic peptide receptor 1)
- PTGIR (prostaglandin I2 receptor)
- NRP1 (neuropilin 1)
- SOD2 (superoxide dismutase 2)
- VCAM1 (vascular cell adhesion molecule 1)
- FGF2 (fibroblast growth factor 2)
- RHOT1 (ras homolog family member T1)
- VEGFA (vascular endothelial growth factor A)
- SHC2 (SHC adaptor protein 2)
- MSMO1 (methylsterol monooxygenase 1)
- F3 (coagulation factor III, tissue factor)
- TNF (tumor necrosis factor)
- THBD (thrombomodulin)
- AKT1 (AKT serine/threonine kinase 1)
- DGKE (diacylglycerol kinase epsilon)
- PFDN4 (prefoldin subunit 4)
- FGFR1 (fibroblast growth factor receptor 1)
- SERPINC1 (serpin family C member 1)
- GRB2 (growth factor receptor bound protein 2)
- INPP5J (inositol polyphosphate-5-phosphatase J)
- PIGF (phosphatidylinositol glycan anchor biosynthesis class F)
- PGAP3 (post-GPI attachment to proteins phospholipase 3)
- UCN2 (urocortin 2)
- CRK (CRK proto-oncogene, adaptor protein)
- CROCC (ciliary rootlet coiled-coil, rootletin)
- RAC3 (Rac family small GTPase 3)
- RAC1 (Rac family small GTPase 1)
- FGF1 (fibroblast growth factor 1)
- FRS2 (fibroblast growth factor receptor substrate 2)
- MYLK3 (myosin light chain kinase 3)
- CALM3 (calmodulin 3)
- CALM2 (calmodulin 2)
- CALM1 (calmodulin 1)
- RHOBTB2 (Rho related BTB domain containing 2)
- HSPA4 (heat shock protein family A (Hsp70) member 4)
- PIGT (phosphatidylinositol glycan anchor biosynthesis class T)
- HLA-G (major histocompatibility complex, class I, G)
- NRP2 (neuropilin 2)
- PGF (placental growth factor)
- CAT (catalase)
- LPL (lipoprotein lipase)
- FN1 (fibronectin 1)
- NFKBIA (NFKB inhibitor alpha)
- DECR1 (2,4-dienoyl-CoA reductase 1)
- CD86 (CD86 molecule)
- FDPS (farnesyl diphosphate synthase)
- IL1A (interleukin 1 alpha)
- SLC5A1 (solute carrier family 5 member 1)
- SDC2 (syndecan 2)
- CTLA4 (cytotoxic T-lymphocyte associated protein 4)
- CDK20 (cyclin dependent kinase 20)
- PDGFRB (platelet derived growth factor receptor beta)
- CDH5 (cadherin 5)
- RND1 (Rho family GTPase 1)
- CRHR2 (corticotropin releasing hormone receptor 2)
- HLA-E (major histocompatibility complex, class I, E)
- MYLK (myosin light chain kinase)
- AP1AR (adaptor related protein complex 1 associated regulatory protein)
- COL18A1 (collagen type XVIII alpha 1 chain)
- RHOD (ras homolog family member D)
- ICAM1 (intercellular adhesion molecule 1)
- NT5C2 (5'-nucleotidase, cytosolic II)
- RND3 (Rho family GTPase 3)
- ITGAL (integrin subunit alpha L)
- SELP (selectin P)
- ITGA4 (integrin subunit alpha 4)
- AGTR2 (angiotensin II receptor type 2)
- CREG1 (cellular repressor of E1A stimulated genes 1)
- SHB (SH2 domain containing adaptor protein B)
- JUN (Jun proto-oncogene, AP-1 transcription factor subunit)
- MASP2 (MBL associated serine protease 2)
- VWF (von Willebrand factor)
- CD80 (CD80 molecule)
- CD44 (CD44 molecule (IN blood group))
- RHOQ (ras homolog family member Q)
- F2R (coagulation factor II thrombin receptor)
- LGALS3 (galectin 3)
- SH2B3 (SH2B adaptor protein 3)
- INS (insulin)
- FYN (FYN proto-oncogene, Src family tyrosine kinase)
- SRC (SRC proto-oncogene, non-receptor tyrosine kinase)
- TRPC3 (transient receptor potential cation channel subfamily C member 3)
- ESM1 (endothelial cell specific molecule 1)
- ULBP1 (UL16 binding protein 1)
- STK11 (serine/threonine kinase 11)
- KLRD1 (killer cell lectin like receptor D1)
- CYP20A1 (cytochrome P450 family 20 subfamily A member 1)
- PI3 (peptidase inhibitor 3)
- VCL (vinculin)
- HMOX1 (heme oxygenase 1)
- HPSE (heparanase)
- CHD4 (chromodomain helicase DNA binding protein 4)
- PROC (protein C, inactivator of coagulation factors Va and VIIIa)
- HLA-DPB1 (major histocompatibility complex, class II, DP beta 1)
- CYS1 (cystin 1)
- LXN (latexin)
- HLA-B (major histocompatibility complex, class I, B)
- AKR1B1 (aldo-keto reductase family 1 member B)
- SRF (serum response factor)
- EPS15 (epidermal growth factor receptor pathway substrate 15)
- CNN1 (calponin 1)
- SELPLG (selectin P ligand)
- PLCG1 (phospholipase C gamma 1)
- TNFRSF1B (TNF receptor superfamily member 1B)
- HRG (histidine rich glycoprotein)
- DNAH8 (dynein axonemal heavy chain 8)
- TNFRSF1A (TNF receptor superfamily member 1A)
- ANXA1 (annexin A1)
- ALB (albumin)
- NHERF2 (NHERF family PDZ scaffold protein 2)
- EDN3 (endothelin 3)
- CD4 (CD4 molecule)
- HLA-DOB (major histocompatibility complex, class II, DO beta)
- CDK5 (cyclin dependent kinase 5)

Gene set: porcine aortic endothelial cell
Porcine aortic endothelial cell line. (BRENDA Tissue and Enzyme Source Ontology, BTO_0004007)
